Organism: Homo sapiens
Source: Harmonizome dataset Pathway Commons Protein-Protein Interactions
Set type: interacting protein
Association: protein-protein associations from low-throughput or high-throughput protein-protein interaction data
Measurement: association by data aggregation

Genes (15):
- NOL8 (nucleolar protein 8)
- LAMTOR3 (late endosomal/lysosomal adaptor, MAPK and MTOR activator 3)
- RPTOR (regulatory associated protein of MTOR complex 1)
- MLST8 (MTOR associated protein MLST8)
- UBC (ubiquitin C)
- RRAGC (Ras related GTP binding C)
- AKT1S1 (AKT1 substrate 1)
- LAMTOR1 (late endosomal/lysosomal adaptor, MAPK and MTOR activator 1)
- LAMTOR2 (late endosomal/lysosomal adaptor, MAPK and MTOR activator 2)
- MTOR (mechanistic target of rapamycin kinase)
- CHST15 (carbohydrate sulfotransferase 15)
- RRAGA (Ras related GTP binding A)
- DEPTOR (DEP domain containing MTOR interacting protein)
- RRAGB (Ras related GTP binding B)
- LARS1 (leucyl-tRNA synthetase 1)

Gene list: RRAGD
Ras-related GTP binding D. RRAGD is a monomeric guanine nucleotide-binding protein, or G protein. By binding GTP or GDP, small G proteins act as molecular switches in numerous cell processes and signaling pathways.[supplied by OMIM, Apr 2004] (NCBI Entrez Gene Database, 58528)
Link: http://www.ncbi.nlm.nih.gov/gene/58528
